Organism: Candida albicans SC5314
Source: Gene Ontology annotations
Aspect: biological process
Evidence codes: IDA direct assay; IGI genetic interaction; IMP mutant phenotype

Genes annotated directly (13):
- CAALFM_C106150WA (uncharacterized protein): acts upstream of or within, IMP PMID:29726301
- PEP7 (Pep7p): acts upstream of or within, IMP PMID:40083411
- CAALFM_C301260CA (uncharacterized protein): acts upstream of or within, IMP PMID:29726301
- MFALPHA (mating pheromone alpha): acts upstream of or within, IDA PMID:14665468; IMP PMID:14665468
- PEP12 (SNAP receptor): acts upstream of or within, IMP PMID:40083411
- SST2 (GTPase-activating protein): acts upstream of or within, IMP PMID:16400182
- VPS21 (Rab family GTPase): acts upstream of or within, IMP PMID:40083411
- STE2 (alpha-factor pheromone receptor): acts upstream of or within, IMP PMID:19170873; IMP PMID:21998194; IGI with CGD:CAL0002035 PMID:19170873
- CAALFM_C202220CA (uncharacterized protein): acts upstream of or within, IMP PMID:29726301
- VPS3: acts upstream of or within, IMP PMID:40083411
- MFA1 (Mfa1p): acts upstream of or within, IMP PMID:17209123
- MNN45: acts upstream of or within, IMP PMID:29726301
- VPS9: acts upstream of or within, IMP PMID:40083411

Further genes annotated to more specific terms (4):
GPA2, SAP30, SSY1, YPS7

GO term: cellular response to pheromone
Any process that results in a change in state or activity of a cell (in terms of movement, secretion, enzyme production, gene expression, etc.) as a result of a pheromone stimulus.
Identifier: GO:0071444
Synonyms: cellular pheromone response
Parent terms: is a response to pheromone; is a cellular response to chemical stimulus
Child terms with annotated genes: response to pheromone triggering conjugation with cellular fusion (5); response to pheromone regulating conjugation with mutual genetic exchange (1)
